# PMC8967035-pone.0262378.s009.xlsx-50 nM Ful up-ZR751

Organism: Homo sapiens
Source: Enrichr library Rummagene signatures
Set type: gene sets mined from supplementary tables of open-access papers
Resource: https://rummagene.com/

Labelled up (861):
AARD, AASDH, AASS, ABHD10, ABITRAM, ACAD11, ACCS, ACTR8, ACTRT3, ACVR1C, ADAP2, ADRA2B, AGFG2, AKAP5, AMACR, AMIGO3, ANGPTL6, ANKAR, ANKRA2, ANKRD26, ANKRD65, ANTXR2, AP3B2, APBA1, APBB1,
APLF, ARG2, ARHGEF25, ARID3B, ARL10, ARL13B, ARL6, ARMCX1, ARMCX2, ARMCX4, ARMCX5-GPRASP2, ARMCX6, ARMH4, ARSK, ASAH2, ASB3, ASF1B, ASNS, ASTE1, ATAD5, ATG2A, ATG4C, ATP10D, ATP6V0A2, ATXN7L2,
B3GLCT, B4GALT6, BAG2, BBS10, BBS12, BBS5, BBS7, BBS9, BCAS2, BCL2L10, BCORL1, BDH2, BET1, BEX1, BEX2, BICC1, BICD1, BLM, BMP6, BRIP1, BRSK2, BSN, BTN2A1, BTN2A2, BTN2A3P,
CAAP1, CACNG6, CAMK4, CAPRIN2, CASP8AP2, CBLN1, CCDC110, CCDC126, CCDC136, CCDC138, CCDC148, CCDC15, CCDC174, CCDC184, CCDC28A, CCDC30, CCDC34, CCDC59, CCDC69, CCDC77, CCDC82, CCDC87, CCDC88A, CCNE2, CCNJ,
CCP110, CD83, CDADC1, CDC5L, CDH8, CDK5R1, CDK5R2, CDKL5, CENPC, CENPL, CEP120, CEP19, CEP57L1, CEP78, CEP97, CFAP20, CFAP46, CFAP65, CFAP69, CFAP99, CFL2, CGAS, CHAC1, CHAC2, CHAMP1,
CHD8, CHIC2, CHMP4C, CHRFAM7A, CHRNA7, CHST10, CHST2, CHSY3, CHUK, CLEC18A, CLEC18B, CLEC18C, CLSPN, CMTM3, CNNM2, COL8A2, COQ10A, CORO6, CORT, CPLANE1, CPT1C, CRB1, CRISPLD1, CRLF3, CSF3R,
CSGALNACT2, CSRP2, CTH, CWC22, CWC27, CWF19L2, CYP20A1, CYP26B1, CYP2U1, DBR1, DCAF12L1, DCAF12L2, DCAF15, DCAF4, DCAF4L1, DCAF4L2, DCHS1, DCLRE1A, DCLRE1B, DCP1A, DCUN1D3, DENND2C, DEPDC1, DHRS11, DHX57,
DISP1, DLGAP1, DLK2, DLL3, DMBX1, DMRT2, DNAAF4, DNAH8, DNAJB4, DNAJB5, DNAJC24, DNAJC27, DNAJC28, DPF1, DPF3, DQX1, DRP2, DSE, DSEL, DTL, DUSP11, DUSP18, DUSP19, DYRK3, DZIP1L,
E2F7, EDRF1, EFNA2, EFNB1, EGR1, EGR2, EGR4, EHD3, EID2, EID2B, EIF5A2, ELAC1, ELAVL2, ELOVL3, ELOVL4, ELP4, EME1, EMILIN2, EMX1, ENOX2, EOGT, EOMES, EPHX4, ERCC4, ERO1B,
ESR2, ESS2, ESYT3, ETAA1, EXO1, EXO5, EXOG, EXOSC9, EXTL2, EYA1, FAAP24, FAM117A, FAM124A, FAM161A, FAM161B, FAM171A2, FAM221A, FAM222A, FAM222B, FAM229B, FAM241B, FAM53C, FAM76B, FAM78B, FANCB,
FANCM, FASTKD3, FBXL3, FBXO10, FBXO17, FBXO43, FBXO48, FBXO6, FGF7, FIGNL1, FKRP, FLNC, FLT1, FLT4, FMO5, FNIP2, FOXD3, FOXI3, FRMD5, FRS3, FSCN1, FSD1, FZD8, GABBR2, GALK2,
GAS2, GDPD1, GEMIN2, GFI1, GFPT2, GINS3, GJC1, GLRB, GNE, GOLT1B, GPAM, GPATCH11, GPR155, GPR176, GPR27, GPR3, GPR75-ASB3, GPRASP2, GPRIN2, GPX7, GPX8, GRID2IP, GSC, GSPT2, GTF2B,
GTF2H2, GTF2H2C, GTF2H2C_2, GUCY1B1, HAS3, HAUS3, HAUS5, HBEGF, HCFC2, HELB, HELZ2, HEYL, HHIP, HLA-DMB, HLX, HMG20A, HMGB2, HMGXB4, HNRNPA1, HNRNPA1L2, HNRNPA1L3, HOXA5, HOXA6, HOXA7, HOXB6,
HOXD1, HPF1, HPSE, HS6ST2, HSD17B11, HSF2, HSPA13, HSPA2, HTR6, HUS1, HYDIN, IBA57, IFI27, IFI27L1, IFI27L2, IFITM1, IFITM3, IFT46, IGDCC4, IKZF1, IL20RB, IL22RA1, ILDR2, IMMP1L, IMPA1,
ING3, INO80D, INPP1, INPP5E, INSM2, INTS15, IQCC, IRF7, ISY1, ISY1-RAB43, ITK, JCAD, JMJD7-PLA2G4B, JUN, KATNA1, KATNAL1, KBTBD11, KBTBD8, KCNK13, KCNN2, KCNV1, KCTD13, KDM4D, KDM4E, KDM4F,
KIAA0825, KIF15, KIF3A, KIF3C, KIF7, KLF15, KLHL15, KLHL20, KNDC1, KRABD5, KRR1, LAMC3, LHX2, LIG4, LIMD2, LIN52, LIN9, LINGO3, LIPT1, LIPT2, LIX1L, LMBR1L, LONRF2, LRAT, LRCH3,
LRP12, LRRC3, LRRC4B, LRRC57, LRRC8C, LRRIQ1, LSM11, LSM6, LYSMD1, LYSMD4, LZTS1, MAGEE1, MAGEH1, MAGOH, MAJIN, MANEA, MAP1A, MAP2K6, MAP3K10, MAP6, MAP7D3, MAPK8, MAPKBP1, MATCAP2, MBIP,
MCM10, MDH1B, MED23, MED30, MEGF10, METTL14, METTL22, MICU3, MIER3, MINPP1, MIS18A, MKRN2OS, MKS1, MLF1, MND1, MNS1, MNX1, MOCS1, MOSPD2, MPHOSPH9, MPL, MRPS31, MSANTD3-TMEFF1, MSX1, MTBP,
MTERF1, MTHFS, MTRF1, MTRFR, MTX3, MYRF, NAP1L2, NAP1L3, NAP1L5, NAPB, NAPEPLD, NDC80, NDN, NEDD1, NEK1, NEU3, NKIRAS1, NKPD1, NKX2-5, NKX2-8, NLRP14, NLRX1, NOS3, NPBWR1, NPTX1,
NR4A3, NRDE2, NSL1, NSMAF, NSMCE3, NSUN3, NSUN7, NUDT10, NUDT11, NUDT17, NUP37, ODAD2, OGDHL, OSBPL8, OSCP1, OSTM1, OTUB2, OTULIN, OTX1, P2RY1, P3H1, PABIR1, PABPC1L, PABPC4L, PACC1,
PAG1, PAIP2B, PAK5, PAPLN, PAPOLG, PAQR3, PARP11, PARP14, PAX1, PAX5, PCDH20, PCDHB13, PCDHB16, PCDHB5, PCDHB6, PCDHB7, PCDHB8, PCDHGA10, PCDHGA4, PCDHGA7, PCDHGB2, PCDHGB6, PCLO, PCNX4, PCTP,
PDCD7, PDX1, PELI1, PGBD1, PGBD2, PIGH, PIGR, PIP4P2, PJA1, PKNOX2, PLA2G4B, PLAG1, PLCXD2, PLEKHM3, PLEKHO2, PNMA8A, POC5, POFUT4, POGLUT2, POLR3F, POM121, POM121B, POM121C, POMGNT2, PORCN,
POU3F1, POU4F3, PPFIA4, PPP2R5B, PRKAA2, PRKAB2, PRKACB, PROX2, PRPF18, PRSS16, PRXL2C, PSTK, PTCH2, PTER, PTPDC1, PTPRE, PUS3, PYGO1, R3HCC1, RAB11FIP2, RAB23, RAB2B, RAB42, RAB9B, RAD54L2,
RADX, RAG1, RANBP2, RASGRP1, RASSF2, RBAK, RBBP9, RBM11, RBM14, RBM14-RBM4, RBM22, RBMX2, RCBTB2, RDH5, RFC5, RGL1, RGS9, RHEBL1, RIBC2, RIC8B, RIMBP3, RIMBP3B, RIMBP3C, RIMOC1, RNF166,
RNF180, RNF2, RNF8, RNFT1, RNFT2, ROPN1L, RPA2, RPGRIP1, RPP30, RPS6KL1, RTL5, RTTN, RUNDC3B, SALL2, SAMHD1, SAXO6, SCAPER, SCML2, SCN3B, SDE2, SEC22A, SEMA4F, SEMA6C, SERPINB5, SERTAD1,
SESN3, SGCB, SGK1, SGO1, SGTB, SH2B3, SH3GL2, SHCBP1, SHH, SHISA8, SHLD1, SHLD3, SHOX2, SHROOM1, SKA1, SKIDA1, SKP2, SLAIN1, SLC12A6, SLC16A1, SLC16A8, SLC22A16, SLC22A17, SLC25A21, SLC25A4,
SLC25A42, SLC26A3, SLC41A1, SLC5A2, SLC60A1, SLC67A2, SLC6A13, SLCO4C1, SLF1, SLF2, SLFN11, SLFN12, SLFN12L, SLFN13, SLITRK4, SMG8, SMIM10, SMIM10L2A, SMIM10L2B, SMIM3, SMO, SMYD4, SNAPC1, SOBP, SOX30,
SP4, SPATA17, SPATA7, SPC25, SPDL1, SPEF1, SPICE1, SPIN4, SPRTN, SPRY3, SREK1IP1, SRSF6, ST3GAL2, STARD5, STAT2, STIMATE, STK31, STK33, STOX1, STXBP4, STXBP6, SUPT7L, SYNM, SYT10, SYT3,
SYT9, TAF3, TAFA2, TAFA4, TANGO6, TATDN3, TBC1D31, TBCCD1, TBPL1, TBX15, TCEAL9, TCF19, TCTN2, TECTA, TEX30, TFCP2L1, TGDS, THAP1, THBS2, THUMPD2, TIGAR, TIGD3, TIPIN, TJAP1, TLR3,
TLX1, TMCC2, TMED8, TMEFF1, TMEM108, TMEM117, TMEM128, TMEM132B, TMEM151A, TMEM169, TMEM17, TMEM170B, TMEM171, TMEM237, TMEM39A, TMEM47, TMEM67, TMEM74, TMEM98, TNFSF13B, TNFSF4, TP73, TPBGL, TPST1, TRA2A,
TRAF1, TRAM1L1, TRIM2, TRIM23, TRMT11, TSNAXIP1, TSPAN7, TTBK2, TTC28, TTC33, TTC38, TTC5, TTF1, TTI2, TTPAL, TUBB4A, TYW1, TYW1B, UBE2D1, UBE2S, UBE3D, UGT8, ULBP1, ULBP2, ULBP3,
UNC5CL, USF3, USP30, USP49, USP51, VAMP4, VANGL2, VSTM4, VWDE, WDCP, WDR17, WDR47, WDR76, WDR87, WRAP53, XK, YARS2, YPEL1, ZBED6, ZBTB38, ZBTB39, ZBTB8B, ZC2HC1A, ZC3H13, ZC3HC1,
ZC4H2, ZCCHC9, ZDBF2, ZDHHC17, ZFAND4, ZFP37, ZGRF1, ZKSCAN8, ZMYM1, ZMYM6, ZNF112, ZNF117, ZNF124, ZNF136, ZNF18, ZNF182, ZNF221, ZNF23, ZNF235, ZNF25, ZNF266, ZNF275, ZNF280B, ZNF280C, ZNF280D,
ZNF284, ZNF287, ZNF333, ZNF354C, ZNF365, ZNF426, ZNF445, ZNF45, ZNF483, ZNF490, ZNF541, ZNF561, ZNF562, ZNF582, ZNF583, ZNF585A, ZNF585B, ZNF595, ZNF670, ZNF697, ZNF708, ZNF709, ZNF716, ZNF718, ZNF726,
ZNF728, ZNF732, ZNF764, ZNF784, ZNF880, ZNF90, ZP1, ZRANB1, ZSCAN26, ZSWIM3, ZUP1

Study: PMC8967035
